Disease: hereditary spastic paraplegia 26
Species: Rattus norvegicus
Database: Rat Genome Database disease ontology annotations
Description: A hereditary spastic paraplegia that has material basis in mutation in the B4GALNT1 gene on chromosome 12q13.
Identifier: DOID:0110777
Synonyms: autosomal recessive spastic paraplegia 26; autosomal recessive spastic paraplegia type 26; B4GALNT1-RELATED CONDITION; GM2 synthase deficiency; SPG26
Parent terms: is a autosomal recessive disease; is a hereditary spastic paraplegia
Evidence codes: ISO sequence orthology

Genes annotated directly (1):
- B4galnt1 (beta-1,4-N-acetyl-galactosaminyl transferase 1): ISO from CTD; ISO from OMIM; ISO from ClinVar PMID:23746551
